microRNA set: RUFY2
Species: Homo sapiens
Database: miEAA, miRTarBase mature

microRNAs (53):
- hsa-miR-4796-3p
- hsa-miR-3149
- hsa-miR-196a-5p
- hsa-miR-127-5p
- hsa-miR-626
- hsa-miR-20b-5p
- hsa-miR-526b-3p
- hsa-miR-6806-3p
- hsa-let-7f-1-3p
- hsa-miR-4477b
- hsa-miR-4720-3p
- hsa-miR-3609
- hsa-miR-767-5p
- hsa-miR-6876-3p
- hsa-miR-1205
- hsa-miR-6715b-5p
- hsa-miR-146b-5p
- hsa-miR-4724-3p
- hsa-miR-4418
- hsa-miR-519d-3p
- hsa-miR-3120-5p
- hsa-miR-106b-5p
- hsa-miR-3173-3p
- hsa-miR-425-5p
- hsa-miR-4428
- hsa-miR-509-5p
- hsa-miR-509-3-5p
- hsa-miR-4269
- hsa-miR-3925-5p
- hsa-miR-568
- hsa-miR-593-5p
- hsa-miR-20a-5p
- hsa-miR-93-5p
- hsa-miR-17-5p
- hsa-miR-6811-5p
- hsa-miR-381-3p
- hsa-miR-3928-5p
- hsa-miR-7153-5p
- hsa-miR-29b-1-5p
- hsa-let-7a-3p
- hsa-miR-548ah-5p
- hsa-let-7b-3p
- hsa-miR-4666a-3p
- hsa-miR-1231
- hsa-miR-106a-5p
- hsa-miR-6891-5p
- hsa-miR-6782-3p
- hsa-miR-335-5p
- hsa-miR-6511b-5p
- hsa-miR-146a-5p
- hsa-miR-409-5p
- hsa-miR-300
- hsa-miR-98-3p
